microRNA set: homologous chromosome movement towards spindle pole in meiosis I anaphase (GO:0051758)
Species: Homo sapiens
Database: miEAA, GO Annotations indirect mature

microRNAs (4):
hsa-miR-335-5p, hsa-miR-374c-3p, hsa-miR-4282, hsa-miR-4738-3p
